Organism: Homo sapiens
Source: Enrichr library Virus-Host PPI P-HIPSTer 2020
Set type: human proteins that interact, or are predicted to interact, with a virus or viral protein
Resource: http://phipster.org/

Genes (55):
AP2A1, APP, ARHGEF4, ATM, B2M, BAG3, BRCA1, CD8A, CDK2, CSNK2A1, CTNNB1, EGFR, EP300, ERBB2, ERBB3, EZR, FLNA, FN1, GRB2, GRK2, HLA-A, IGSF8, ITGA4, KIR3DS1, LGALS1,
LILRB1, LILRB2, MSN, NFKB1, NPM1, PFAS, PIK3R1, PSMB6, RELA, SFN, SQSTM1, SRC, STAT1, STAT3, SUMO1, SUMO2, TARS1, TERF1, TERF2, THBS1, TRIM21, UBC, UBD, VCAM1, YWHAB,
YWHAE, YWHAG, YWHAH, YWHAQ, YWHAZ

Gene set: Norovirus Hu/GII-4/CGMH27/2010/TW major viral capsid protein (gene: VP1)
